Organism: Homo sapiens
Source: miEAA, miRPathDB GO Cellular component mature

microRNAs (7):
hsa-miR-1537-3p, hsa-miR-2110, hsa-miR-301b-3p, hsa-miR-324-3p, hsa-miR-4774-3p, hsa-miR-6825-5p, hsa-miR-6872-3p

microRNA set: intrinsic component of organelle membrane
